Organism: Rattus norvegicus
Source: Reactome, Enrichment Map gene sets
Note: members projected from human orthologs

Genes (10):
Ywhah, Ywhae, Ppp3r1, Ywhag, Ywhaz, Bad, Ywhab, Sfn, Ywhaq, Ppp3cc

Pathway: Activation of BAD and translocation to mitochondria
Identifier: 10184369
